# SPZ1 (spermatogenic leucine zipper 1)

Organism: Homo sapiens
Source: ChEA3 tissue library, liver
Content: genes co-expressed with the factor in samples of this tissue

Co-expressed genes (300):
OR4A11P, REXO1L2P, DEFB129, PRAMEF28P, CTD-2535P7.2, PPP1R26P3, DUX4L25, FXNP1, RP11-362I1.2, RP11-313I2.7, RP11-174C7.3, OR4G3P, FABP12P1, CCNT2P1, RP11-107P7.6, FAM90A13, PABPC1P13, DEFB128, AC003045.1, DUX4L16, RBPJP2, PGBD4P6, RP11-172C16.5, OR5BE1P, PABPC1P6,
RP11-15D14.1, CTB-118P15.3, KB-288A10.17, PRPS1P1, RP11-447G11.1, OR5AC4P, CT476828.20, RPEP2, OR2T1, AP000457.2, OR4A7P, RP13-643D4.1, FAM231C, FAM90A24, MAGEB4, RP13-147D17.1, USP17L11, OR9K2, GAPDHP53, SPAG11A, RP11-321E2.2, OR2W4P, RP11-265D19.7, RP13-24G8.2, OR8H1,
OR8K4P, DUX4L19, CT476828.21, CT476828.5, OR4A17P, RP11-23A22.1, RP11-782E2.2, OR6K4P, AE000660.4, ROCK1P1, RP11-463J7.3, SNX33P1, AC013467.1, RP11-12N13.2, NMNAT1P4, RP1-273P12.1, PPP1R26P5, OR2M1P, RP11-342F21.1, RP11-471G13.5, OR14C36, CCER1, NF1P6, IGKV3OR22-2, SERPINB12,
RPL7P34, PABPC1P12, RP11-432M8.5, MTND1P20, USP17L2, CDC27P1, CTC-436K13.4, KRTAP8-3P, RP11-574M7.1, ZNF971P, OR3A4P, CARS1P1, HNRNPDP2, RP4-591B8.3, PABPC1P8, CTC-394G3.1, OR4R3P, KRTAP3-4P, LRRC34P2, OR2W1, RP1-91N13.1, RP11-289E15.1, RP11-444K7.8, MRPL42P6, OR11A1,
OR8U1, OR52Y1P, MGAT4D, FAM166AP5, FAT1P1, KRT77, RP11-434D2.8, RP11-388E23.4, SPATA31A3, DUX4L17, OR5AZ1P, AC113618.2, CYLC1, OR5L2, VN1R92P, PCSK5, IL9RP2, RP11-684B20.1, FSHB, MTND3P7, RP4-736I12.1, TMCC1P1, PTCD2P1, AC012497.2, AC171558.1,
RP11-227H4.1, OR9Q2, LLNLF-136C3.1, CTD-2557P19.4, SEPHS1P7, AC009299.4, RP1-90J4.3, KRTAP9-1, CST12P, RPSAP68, ADGRG4, AP000445.2, RP11-593F5.1, YRDCP3, SRMP1, RPL7AP72, EEF1A1P37, RP11-856M7.7, RP5-905H7.6, RP11-147B8.4, OR10H4, TMC2, RP11-542E6.3, RPL7L1P7, OR4A9P,
TFAMP2, TRIM49C, IRX1P1, DUX4L26, VN1R68P, ARHGAP42P3, MTND2P39, SOCS5P1, RP11-279O22.1, RP11-626K17.2, RP11-812E19.13, USP17L6P, CTB-60E11.12, OR10J2P, RP11-521C20.1, BNIP3P31, AC084121.17, RP11-497J7.4, OPRM1, MTCYBP31, ADAM7, AMER2, REXO1L6P, FAM90A17, SAGE2P,
OR5D14, COL20A1, BRD7P6, AC079355.1, VN2R9P, RCBTB2P1, SAGE4P, RP1-31B8.1, BSNDP4, PRELID3BP10, OR2B3, RP11-180I4.1, ZFRP1, CTD-2336O2.2, RP11-294J22.5, FOXD4L5, RP11-292I17.1, RP11-216M21.8, RGS21, GRIN2B, RPS27AP14, RP11-395E19.4, CTD-2230M5.3, IQCF2, ITPRID1,
OR1L1, RP11-646E18.3, RP11-313C15.2, OR7E90P, TCHHL1, CNGA2, AC127383.1, MTCO3P44, OR4A43P, OR5M13P, CFTRP3, NEXMIF, IGLV7-35, BCAS2P3, AGGF1P6, CTC-394G3.2, RP11-313I2.13, CTC-235G5.2, RP1-142O9.2, GAMTP2, SALL4P6, HSFY1P1, RPS11P1, RP11-813B8.1, RNASE9,
ZNF965P, RP11-165D20.1, OR5B15P, AGBL1, LLNLF-191E4.2, OR4K1, RP5-901A4.5, RP11-137F15.1, RP11-794P6.2, RP13-77O11.12, TMCO5A, AL596220.1, OR2M3, RP11-603B13.1, OR4A8, ZNF705G, OR5D18, IGKV2-23, TXNDC8, HAUS1P3, NLRP2B, AP002962.1, UBQLN1P1, RP11-111A24.1, RP11-639F1.3,
CTD-2319I12.9, SERTAD4BP, RGR, UBTFL2, RP3-455E7.1, KRT25, RP11-90K18.1, IQCF3, CSMD3, DNMT3L, TRIM51, RP11-454H13.1, POU5F1P2, RPSAP62, PTPN20, RP11-749H20.3, TSPAN19, RP11-167P23.2, CFAP65, RP11-5C23.4, OR6C66P, AC009237.6, IGHV3-50, MICC, OR4X7P,
RP11-1118M6.2, RP11-12K11.1, RP5-1193P9.2, RP11-101E19.8, RP11-822E23.6, OTP, RP11-5N11.1, RP11-419L9.1, TGFBR3L, ATP5PF, AC009518.3, SALL4P2, C19orf73, TP53TG3HP, OR7G1, CTB-147N14.7, RP11-702F3.2, OR5AQ1P, CCDC169, LINC02898, RP11-353J17.3, RPL3L, KRTAP15-1, EPPIN, PHKBP1
